microRNA set: RNA 5'-methyltransferase activity (GO:1990276)
Species: Homo sapiens
Database: miEAA, GO Annotations indirect mature

microRNAs (19):
- hsa-let-7a-5p
- hsa-miR-125b-5p
- hsa-miR-151a-5p
- hsa-miR-151b
- hsa-miR-16-5p
- hsa-miR-181b-5p
- hsa-miR-193b-3p
- hsa-miR-196b-5p
- hsa-miR-216b-5p
- hsa-miR-3150b-3p
- hsa-miR-4784
- hsa-miR-539-5p
- hsa-miR-5680
- hsa-miR-671-5p
- hsa-miR-6716-5p
- hsa-miR-6817-3p
- hsa-miR-6873-3p
- hsa-miR-7-5p
- hsa-miR-7110-3p
